response to endoplasmic reticulum stress (GO:0034976)
Rattus norvegicus, miEAA, GO Annotations indirect mature

microRNAs (13):
rno-miR-141-3p rno-miR-21-5p rno-miR-215 rno-miR-221-3p rno-miR-222-3p rno-miR-24-3p rno-miR-27a-3p rno-miR-292-5p rno-miR-29a-3p rno-miR-378a-3p rno-miR-378a-5p rno-miR-98-5p rno-miR-9a-5p
